Organism: Rattus norvegicus
Source: Gene Ontology annotations
Aspect: biological process
Evidence codes: IEA electronic annotation; ISO sequence orthology

Genes annotated directly (3):
- Arg1 (arginase 1): involved in, ISO
- Ifnb1 (interferon beta 1): involved in, ISO
- Tbx21 (T-box transcription factor 21): involved in, IEA; ISO

GO term: negative regulation of T-helper 2 cell cytokine production
Any process that stops, prevents or reduces the frequency, rate or extent of T-helper 2 cell cytokine production.
Identifier: GO:2000552
Synonyms: negative regulation of Th2 cell cytokine production
Parent terms: is a negative regulation of T cell cytokine production; is a negative regulation of type 2 immune response; is a regulation of T-helper 2 cell cytokine production
Regulates: negatively regulates T-helper 2 cell cytokine production
